Gene list: transfer RNA gene-mediated silencing (GO:0061587)
Species: Saccharomyces cerevisiae
Database: YeastEnrichr library GO Biological Process 2018
Set type: genes annotated to a Gene Ontology biological process

Genes (15):
HTA1, RPD3, MOD5, SIN3, DOT6, RXT2, MAF1, REG1, RSC9, RCO1, HHF1, GLC7, HHF2, STH1, HOS1
